Disease: Parkinson's disease 19A
Species: Drosophila melanogaster
Database: Alliance of Genome Resources disease annotations
Description: An early-onset Parkinson's diseas that has material basis in homozygous mutation in the DNAJC6 gene on chromosome 1p31.
Identifier: DOID:0060891
Synonyms: juvenile onset Parkinson's disease 19A; juvenile onset Parkinson disease 19A; PARK19A; Parkinson's disease 19, juvenile-onset; Parkinson disease 19, juvenile-onset
Parent terms: is a autosomal recessive disease; is a early-onset Parkinson's disease
Evidence codes: IEA electronic annotation

Associated genes (1):
- aux (auxilin): implicated, CEC (aux<F956X>|aux<RG.HA>) PMID:36739293; CEC (aux<RG.HA>) PMID:36739293 | implicated via orthology, IEA based on DNAJC6 (Hsa)
